Structure: R7
Species: Caenorhabditis elegans
Database: Alliance of Genome Resources curated wild-type expression
Description: Precursor of cells that form male sensory ray 7.
Identifier: WBbt:0006938
Parent terms: is a ray precursor cell

Genes expressed here (6):
- bro-1 (Core-binding factor subunit beta homolog bro-1): (Nematoda Life Stage, in situ reporter) PMID:17706957
- hlh-2 (Helix-loop-helix protein hlh-2): (Nematoda Life Stage, immunohistochemistry) PMID:11076762
- lin-32 (Protein lin-32): (Nematoda Life Stage, in situ reporter) PMID:11076762; (Nematoda Life Stage, in situ reporter) PMID:18413715; 1 more
- mab-20 (Semaphorin-2A): (Nematoda Life Stage, in situ reporter) PMID:10648234
- madd-2 (E3 ubiquitin-protein ligase TRIM9): (Nematoda Life Stage, in situ reporter) PMID:20627078
- rnt-1 (Runt-related transcription factor rnt-1): (Nematoda Life Stage, in situ reporter) PMID:16236764
